Organism: Homo sapiens
Source: ChEA3 tissue library, osteoblast
Content: genes co-expressed with the factor in samples of this tissue

Co-expressed genes (300):
SMARCA5, NDRG4, DLL1, VSIG2, ADGRG6, NES, NNAT, C19orf33, HNRNPH1, SP9, LRCH4, MEX3A, ARHGAP4, TRRAP, BHLHE23, CARD18, GRPEL2P3, IGHV7-81, IGLC3, OR2AT2P, OR7E163P, RP11-273P3.1, RP11-63E5.1, GATA3, SCGB1C1,
TRDV2, SAP25, CDX2, MAGEB6, SLAIN1, DACH1, C1orf226, ACTA1, POLR2A, CHRNA1, IGFBPL1, MAML1, GAGE12J, ARHGAP33, PAX3, NOTCH1, CIR1P2, AMH, LHX6, UTF1, AHCYP3, CBFA2T3, SFRP5, EDC4, ACTB,
RP11-468E2.4, LBR, CD37, LIN28B, FUBP1, FNDC5, RP11-551L14.8, CLDN11, GPC2, ALPK3, ELAVL2, ILF3, L1CAM, MSTN, RP11-34E5.4, AL078584.1, EPHA7, PTCH1, GPR179, RP6-24A23.6, WSCD1, NKD2, SOX8, MSI2, SMARCA4,
F13A1, IRS4, SMYD1, AC006548.26, AC073464.11, AP000362.1, CASP1P1, CH17-60O17.1, CH17-60O17.4, CTD-2272G21.1, CTD-2526L21.2, CTD-2587H24.4, CTD-2651B20.2, CYP4F32P, DUX4L10, DUX4L11, DUX4L14, DUX4L15, ENSAP3, FAM8A3P, FGFR1OP2P1, GKN3P, HBZ, HMGB1P29, IGHV3-79,
IGLV3-29, IGLV7-46, KRTAP8-2P, LA16C-349E11.1, MAGEB2, MGAT2P1, MRPL50P1, MTCO2P4, MYCLP2, NCOR1P3, OR8S21P, PPP1R2P5, RP11-1149M3.2, RP11-130N24.2, RP11-16F15.4, RP11-179A10.3, RP11-197B12.1, RP11-294C11.11, RP11-300I6.5, RP11-366M4.14, RP11-408E5.4, RP11-432M8.19, RP11-544M22.3, RP11-636N17.1, RP11-983G14.2,
RP4-607J2.1, RPP40P2, SSR1P2, TRBV12-2, TRIM43CP, UGT1A5, USP17L12, USP17L21, VDAC1P12, VN1R91P, GAGE12C, GAGE12D, IGHV3-42, PPP1R26P3, RP1-66C13.4, RP11-294C11.3, RPL7P3, TRIM51BP, UNCX, MYF5, SHD, OR10R3P, CTSC, PRDM13, MYOD1,
MYH7, PAX7, GATA5, DUSP9, TAC3, VGLL2, GPRIN3, RP11-320N7.1, ZBED10P, AC006022.4, AF238380.8, FAM166AP1, FGF4, FIGLA, IL6RP1, MS4A13, OR7E83P, RP11-230C9.1, RP5-1100H13.3, RP5-831C21.1, SPIC, TRIM49D1, YY1P1, ZNF703, KCNH2,
MEPE, TNNI1, ASB5, ACTC1, ZNF618, C6orf15, MYMK, XAGE1A, MB, CHRND, LBX1, MYOG, CDH15, NOP56P2, NCAPGP2, RP1-302G2.5, GABRA3, BECN2, BPIFA1, RAPSN, MYBPC1, RP1-85D24.1, BEND4, WT1, MMP9,
MYL11, MYL1, KLHL41, EPHA8, KCNQ2, PRR35, TBX20, NAA40, CAMKV, MYL2, ANKRD13A, TCF3, POU4F1, NPY5R, SKP2, ARID1A, MYF6, CKM, RP11-775A1.2, ADGRA1, CDH24, TCAP, RP11-723C11.2, PAGE2, PAGE5,
TCERG1, WNT3A, NKX2-1, NRAP, SRRM1, PRRT4, ARPP21, KCNQ4, TMEM108, CHRNG, MYH10, DUX4L13, GH2, IGHVII-65-1, NKX2-4, AVPR2, ZNF609, GBX1, MAGEA3, ECEL1P2, TNFRSF13C, GATA4, FOXD3, TCF15, REPIN1,
MYO18B, GZMB, SAGE1, SOX21, CT45A10, CORO6, FITM1, KLHL40, EHMT1, DUSP13B, PRAME, FBXL19, RP11-392E22.9, OR2W3, SUGP2, HNRNPU, KLK8, OLIG2, HOXB8, CAV3, MNX1, UTS2R, NGFR, GALNT13, MAGEA2,
SFTA3, MYBPH, CASP2, REC8, COL25A1, LHX1, ELMOD1, VASH2, CHERP, CAVIN2, SH3BP2, HOXB6, MYO3A, TNNC1, NOL4L, SH2B2, SGCA, IGLC1, JPH1, TNNT2, TNPO2, RP4-808O4.2, MAGEA4, RP11-315D16.2, NKAIN4

Transcription factor: MEIS2 (Meis homeobox 2)
